Decreased T Cell Number (MP:0005018)
Mus musculus, Enrichr library KOMP2 Mouse Phenotypes 2022

Set type: genes associated with a phenotype
Resource: https://www.mousephenotype.org/

Genes (24):
Abcg8, Nr1d2, Gper1, Mmp11, Pepd, Cd28, Pknox1, Sik3, Usp12, Cxcr2, Aldh2, Arhgef4, Parvb, Dock10, Xbp1, Elk4, Pclaf, Cog6, Tnfrsf1b, Acp2, Ncf2, Fam234b, Rcc1l, Rc3h2
